TAS2R41 (Homo sapiens): relations recorded in MSigDB transcription factor motif sets

TAS2R41 has its expression controlled by MAZ; POU2F1.